intramolecular transferase activity
Arabidopsis thaliana, Gene Ontology annotations

Catalysis of the transfer of a functional group from one position to another within a single molecule.

Identifier: GO:0016866
Synonyms: mutase activity
Parent terms: is a isomerase activity
Child terms with annotated genes: chorismate mutase activity (3); pseudouridine synthase activity (18); intramolecular phosphotransferase activity (12); intramolecular aminotransferase activity (2); oxidosqualene cyclase activity (15); 5-(carboxyamino)imidazole ribonucleotide mutase activity (1); intramolecular hydroxytransferase activity (3); UDP-arabinopyranose mutase activity (5); camelliol C synthase activity (1)
Aspect: molecular function
Evidence codes: IDA direct assay; IEA electronic annotation

Genes annotated directly (3):
- RGP1 (reversibly glycosylated polypeptide 1): enables, IDA PMID:21478444; IEA
- RGP2 (reversibly glycosylated polypeptide 2): enables, IDA PMID:21478444; IEA
- RGP3 (reversibly glycosylated polypeptide 3): enables, IDA PMID:21478444; IEA

Genes annotated directly: enables, IEA (18):
AT1G78480, AT1G78500, AT3G29255, BARS1, BAS, CAMS1, CAS1, LAS1, LUP1, LUP2, LUP5, MRN1, PEN1, PEN3, RGP4, RGP5, SVR1, THAS1

Further genes annotated to more specific terms (38):
AT1G20410, AT1G22170, AT1G34150, AT1G56345, AT1G70820, AT1G76050, AT1G76120, AT1G78910, AT2G05140, AT2G30320, AT3G04820, AT3G06950, AT3G19440, AT3G30841, AT3G43340, AT3G52260, AT4G09520, AT4G21770, AT5G14460, AT5G17530, AT5G35400, AT5G51140, CM1, CM2, CM3,
DRT101, EDS16, GSA1, GSA2, ICS2, IIL1, iPGAM1, iPGAM2, NAP57, PGM, PGM2, PGM3, PMM
